# CHST12

Organism: Homo sapiens
Source: miEAA, NPInter mature

microRNAs (38):
hsa-miR-101-3p, hsa-miR-126-3p, hsa-miR-1261, hsa-miR-1278, hsa-miR-1284, hsa-miR-16-2-3p, hsa-miR-1827, hsa-miR-195-3p, hsa-miR-200a-3p, hsa-miR-200b-3p, hsa-miR-200c-3p, hsa-miR-203a-3p, hsa-miR-216a-3p, hsa-miR-302a-3p, hsa-miR-3133, hsa-miR-3144-3p, hsa-miR-335-3p, hsa-miR-338-3p, hsa-miR-34a-3p, hsa-miR-34b-3p, hsa-miR-34c-3p, hsa-miR-4270, hsa-miR-449a, hsa-miR-449b-3p, hsa-miR-449c-3p,
hsa-miR-548a-3p, hsa-miR-548d-3p, hsa-miR-548e-3p, hsa-miR-548f-3p, hsa-miR-548x-3p, hsa-miR-570-3p, hsa-miR-590-3p, hsa-miR-619-3p, hsa-miR-656-3p, hsa-miR-670-3p, hsa-miR-770-5p, hsa-miR-875-3p, hsa-miR-889-3p
